Set: eda2r
Species: Homo sapiens
Database: Harmonizome dataset GeneRIF Biological Term Annotations
Description: ectodysplasin A2 receptor. EDA-A1 and EDA-A2 are two isoforms of ectodysplasin that are encoded by the anhidrotic ectodermal dysplasia (EDA) gene. Mutations in EDA give rise to a clinical syndrome characterized by loss of hair, sweat glands, and teeth. The protein encoded by this gene specifically binds to EDA-A2 isoform. This protein is a type III transmembrane protein of the TNFR (tumor necrosis factor receptor) superfamily, and contains 3 cysteine-rich repeats and a single transmembrane domain but lacks an N-terminal signal peptide. Alternatively spliced transcript variants have been found for this gene.[provided by RefSeq, May 2011] (NCBI Entrez Gene Database, 60401)
Set type: biological term
Association: gene-biological term associations from literature-supported statements describing functions of genes
Measurement: association by literature curation

Genes (2):
- AR (androgen receptor)
- EDA2R (ectodysplasin A2 receptor)
